regulation of response to reactive oxygen species
Canis lupus familiaris, Gene Ontology annotations

Any process that modulates the frequency, rate or extent of response to reactive oxygen species.

Identifier: GO:1901031
Synonyms: regulation of response to active oxygen species; regulation of response to AOS; regulation of response to reactive oxidative species; regulation of response to reactive oxygen intermediate; regulation of response to ROI; regulation of response to ROS
Parent terms: is a regulation of response to oxidative stress
Regulates: regulates response to reactive oxygen species
Child terms with annotated genes: regulation of removal of superoxide radicals (3)
Aspect: biological process
Evidence codes: IEA electronic annotation

Genes annotated directly (3):
- SESN1 (sestrin 1): involved in, IEA
- SESN2 (sestrin 2): involved in, IEA
- SESN3 (sestrin 3): involved in, IEA

Further genes annotated to more specific terms (3):
- ATP7A (ATPase copper transporting alpha)
- CD36 (CD36 molecule)
- NFE2L2 (NFE2 like bZIP transcription factor 2)
